GO term: RNA surveillance
Species: Caenorhabditis elegans
Database: Gene Ontology annotations
Description: A process that identifies and degrades defective or aberrant RNAs.
Identifier: GO:0071025
Synonyms: aberrant RNA catabolic process; RNA quality control
Parent terms: is a RNA catabolic process
Child terms with annotated genes: nuclear RNA surveillance (22); tRNA surveillance (6)
Aspect: biological process
Evidence codes: IEA electronic annotation; IMP mutant phenotype

Genes annotated directly (2):
- parn-1 (3'-5' exoribonuclease parn-1): involved in, IMP PMID:26919432
- pelo-1 (Protein pelota homolog): involved in, IEA

Further genes annotated to more specific terms (22):
hel-1, exos-9, exos-4.1, ints-1, ints-4, crn-5, ints-7, prp-19, mag-1, ZK1248.15, exos-8, ints-2, exos-4.2, sup-46, rnp-4, dis-3, exos-3, F33D11.10, exos-7, crn-3, eol-1, exos-2
